# regulation of cilium assembly

Organism: Rattus norvegicus
Source: Gene Ontology annotations
Aspect: biological process
Evidence codes: IBA biological aspect of ancestor; IEA electronic annotation; IMP mutant phenotype; ISO sequence orthology; ISS sequence or structural similarity

Any process that modulates the frequency, rate or extent of cilium assembly.

Genes annotated directly (9):
- Cntrob (centrobin, centriole duplication and spindle assembly protein): involved in, IEA
- Dcdc2a (doublecortin domain containing 2a): involved in, ISS; IBA; IEA; ISO
- Rab11a (RAB11a, member RAS oncogene family): involved in, ISS; IEA; ISO
- Odf2 (outer dense fiber of sperm tails 2): involved in, IBA; ISO
- Noto (notochord homeobox): acts upstream of or within, ISO
- Adamts16 (ADAM metallopeptidase with thrombospondin type 1 motif, 16): involved in, IMP PMID:23185005
- Atg5 (autophagy related 5): involved in, ISS; IEA; ISO
- Cdkl1 (cyclin dependent kinase like 1): involved in, ISS
- Arf4 (ARF GTPase 4): involved in, ISS; IEA; ISO

Genes annotated directly: involved in, IEA; ISO (5):
Ift140, Ift20, Ift88, Syne1, Syne2

Genes annotated directly: involved in, ISS; ISO (5):
- Cyld (CYLD lysine 63 deubiquitinase)
- Dync2li1 (dynein cytoplasmic 2 light intermediate chain 1)
- Mapk15 (mitogen-activated protein kinase 15)
- Mcidas (multiciliate differentiation and DNA synthesis associated cell cycle protein)
- Rab11b (RAB11B, member RAS oncogene family)

Genes annotated directly: involved in, ISO (8):
Atg3, Cdkl5, Dynlt2b, Nme4, Odad3, Rab11fip3, Rabep2, Sdccag8

Shown not to apply (25):
- Tbc1d1 (TBC1 domain family member 1): involved in, ISO
- Tbc1d22b (TBC1 domain family, member 22B): involved in, ISO
- Tbc1d10b (TBC1 domain family, member 10b): involved in, ISO
- Tbc1d15 (TBC1 domain family, member 15): involved in, ISO
- Tbc1d21 (TBC1 domain family, member 21): involved in, ISO
- Tbc1d13 (TBC1 domain family, member 13): involved in, ISO
- Tbc1d2 (TBC1 domain family, member 2): involved in, ISO
- Usp6nl (USP6 N-terminal like): involved in, ISO
- Sgsm3 (small G protein signaling modulator 3): involved in, ISO
- Tbc1d10c (TBC1 domain family, member 10C): involved in, ISO
- Rabgap1 (RAB GTPase activating protein 1): involved in, ISO
- Tbc1d20 (TBC1 domain family, member 20): involved in, ISO
- Tbc1d8 (TBC1 domain family, member 8): involved in, ISO
- Tbc1d2b (TBC1 domain family, member 2B): involved in, ISO
- Rabgap1l (RAB GTPase activating protein 1-like): involved in, ISO
- Tbc1d14 (TBC1 domain family, member 14): involved in, ISO
- Tbc1d16 (TBC1 domain family, member 16): involved in, ISO
- Tbc1d17 (TBC1 domain family, member 17): involved in, ISO
- Tbc1d9b (TBC1 domain family member 9B): involved in, ISO
- Tbc1d19 (TBC1 domain family, member 19): involved in, ISO
- Evi5 (ecotropic viral integration site 5): involved in, ISO
- Tbc1d10a (TBC1 domain family, member 10a): involved in, ISO
- Tbc1d22a (TBC1 domain family, member 22a): involved in, ISO
- Tbc1d5 (TBC1 domain family, member 5): involved in, ISO
- Tbc1d24 (TBC1 domain family, member 24): involved in, ISO

Further genes annotated to more specific terms (66):
Arhgap35, Tchp, Ttbk2, Gsk3b, Cep135, Crocc, Akt1, Ppp1r35, Cep120, Rabl3, Gdi2, Limk2, Evi5l, Dzip1, Kctd17, Entr1, Marchf7, Trim32, Cul3, Bbs4, Mphosph9, Cdk10, Rab10, Odf2l, Entr1l3,
Saxol1, Kif24, Katnip, Mns1, Tbc1d7, Entr1l1, Yap1, Fuz, Mak, Rbx1, Rp1, Wrap73, Lima1, Tesk1, Tmem216, Tapt1, Dynll1, Cep97, Htt, Wdr44, Dnm2, Pqbp1, Kctd10, Atmin, Septin9,
Tmem67, Zmynd10, Saxo1, Ccp110, Mark4, Tbc1d30, Luzp1, Lpar1, Ccdc88a, Map4, Rab29, Entr1l2, Septin7, Cep128, Cpap, Hap1

Identifier: GO:1902017
Synonyms: regulation of ciliogenesis
Parent terms: is a regulation of plasma membrane bounded cell projection assembly; is a regulation of organelle assembly
Regulates: regulates cilium assembly
Child terms with annotated genes: positive regulation of cilium assembly (43); negative regulation of cilium assembly (27); regulation of non-motile cilium assembly (17); regulation of motile cilium assembly (5)
